# Zfp1 (zinc finger protein 1)

Organism: Mus musculus
Source: DoRothEA, low-confidence levels D and E
Confidence scale: A (highest, curated) to E (lowest, predicted from motifs or co-expression)

Confidence E, positive mode of regulation (382):
Cep19, Iftap, Ptpra, Ntan1, Desi2, Sh3bgrl, Pafah1b1, Zfp354a, Tmtc3, Klhl7, Mier3, Efcab14, Pdcd7, Tdrd7, Sos2, Ankrd40, Dstyk, Gpr161, Lamtor3, Mex3c, Crkl, Zfp37, Rbbp5, Exoc5, Ano6,
Meaf6, Atl3, Klhl23, Smarca1, Bltp3b, Spin1, Zfp322a, Nscme3l, Septin7, Wdr47, Vta1, Syde1, Baz1b, Rnf2, Ube2v2, Hspa13, Fbxl3, Aktip, Tmem64, Fbxo30, Dnajb6, Erc1, Usp1, Snx7, Ubxn2a,
Wipf2, Apc, Sucla2, Polr2m, Sgcb, Rb1, Jcad, Itsn1, Snx27, Med21, Tbc1d1, Tmem184c, Cd164, Brd7, Chm, Sirt1, Armc1, Crebl2, Champ1, Tiprl, Lix1l, Btbd7, 1110059G10Rik, Nckap1, Fbxo21,
Ipo7, Atp6ap2, Socs5, Bbs12, Bcap29, Pnma1, Fam220a, Dync1i2, Gabarapl2, Pdcl, Prnp, Dcun1d4, Morf4l1, Bbs7, Mier1, Zfp438, Stag2, Tlcd4, Calm1, Ubxn2b, Mpdz, Isca1, Ssb, Tmem170, Pabir1,
Kbtbd6, Golga7, Scamp1, Pkd2, Itgb1, Bmi1, Naa30, Lca5, Rab4a, Snx6, Asnsd1, Gna13, Cul2, Gne, Mkrn2, Rbbp9, Ppp3cb, Lpcat2, Atad1, Lsm14a, Paip1, Mtnap1, Vezf1, Psip1, Rnf146,
Gnpda2, Ppm1d, 4833439L19Rik, Mrfap1, Kpna3, Ercc4, Smim10l1, Zbtb38, Dcbld2, Oat, Bicd2, Golph3l, Klhl9, Magee1, Acvr1, Brms1l, Wwp1, Ube2q2, Nsl1, Zyg11b, Csnk1g3, Eif4e3, Cnot7, Manea, Cbl,
Zfp639, Jazf1, Pygo1, Tmem123, Vps37a, Nap1l2, Fgfr1op2, Rfk, Dclre1a, Pik3ca, Ralbp1, Aida, Pafah1b2, Rock1, Snx18, Htra2, Rdh14, Slc16a4, Samtor, Mettl5, Ccdc127, Rsrc1, Dek, Pigx, Hmgb1,
Trim37, Mbd5, Rad21, Sec62, Shoc2, Poglut2, Efr3a, Nfyb, Zbtb2, Bhlhb9, Mtmr9, Wasl, Bmpr2, Tmem245, Zfp146, Scrn1, Tbpl1, Zmynd11, Bbx, Arl2bp, Phax, Fez2, Rnf38, Cggbp1, Eid1,
Arl6ip1, Zfp286, Nae1, Pfn2, Pfdn4, Rlig1, Ift46, Mtpn, Thap1, Psmd10, Zfp780b, Bub3, Slc39a6, Gabpa, Esd, Pja1, Ric8b, Mtmr2, Ppt1, Ralb, Stx2, Man1a2, Dcaf6, Dzip3, Rwdd1,
Dync1li1, Rbm18, Capza2, Twsg1, Mdfic, Ppp1r21, Lats1, Dnal1, Eif5a2, Impa1, Rdx, Atg5, Zfp329, Sumo2, Rab23, Ttc33, Fam20b, Iah1, Kbtbd7, Fem1b, Usp27x, Rsu1, Paip2, Vamp3, Arl10,
Uba3, Arl6ip5, Brd3, Sumo1, Zfp790, Mob1a, Zfp398, Zhx1, Leprotl1, Zfp518b, B230219D22Rik, Pcnp, Zfp637, Sgce, Nptn, Rap2a, Cep97, Trim32, Akt3, Slain2, Sgtb, Nbr1, Katna1, Get1, Ssx2ip,
Cript, Qki, Tmem170b, Tab2, Zcchc3, AK157302, Mocs2, Ryk, Snx3, Rsf1, Glo1, Dcph1, Lipa, Pds5b, Rab22a, Wdcp, Pcmt1, Stard3nl, Septin10, D030056L22Rik, Hapstr1, Tyw3, Tceal8, Tcea1, Zfp39,
Atf1, Ate1, Casp8ap2, Fam13b, Smim13, Syt11, Tmem242, Uba2, Tcf12, Abi2, Nkiras1, Katnal1, Itgb1bp1, Tor1aip1, Ssbp2, Fkbp7, Ggps1, Cgrrf1, Ddx50, Tcaim, Zcrb1, Actr10, Cdc27, Gucy1b1, Adnp,
Serinc3, Ttl, Arl6, Pip4p2, Fam168a, Chml, Smarce1, Rps6kc1, Ccser2, Nme7, Pcm1, Rap1a, Hibadh, Tcfl5, Rhot1, Ywhaq, Tmpo, Arl14ep, Fam8a1, Btbd10, Gid4, Bloc1s5, Nectin3, Dipk2a, Arsk,
Trmt1l, Yap1, Mff, Smc3, Vti1b, Msl2, Dnajc8, Ubtd2, Appbp2, Cep170, Bpnt1, Bmpr1a, Spart, Rab6a, Pxk, Cmpk1, Rnf14, Ccdc126, Plpbp, Pabpc5, Cep20, Fbxo8, Slc9a6, Rbfox2, Ubqln2,
Herpud2, Dpyd, Trim23, Zfp260, Rab11fip2, Golm2, Rab33b
